abnormal sagittal suture morphology
Mus musculus (genes given as human orthologs), Harmonizome dataset MPO Gene-Phenotype Associations

any structural anomaly of the dense, fibrous connective tissue joint between the parietal bones (Mammalian Phenotype Ontology, MP_0003843)

Link: http://www.informatics.jax.org/searches/Phat.cgi?id=MP:0003843
Set type: phenotype
Association: gene-phenotype associations from phenotyping studies of knockout mice
Measurement: association by various assays depending on phenotype

Genes (13):
- ANXA1 (annexin A1)
- CASP3 (caspase 3)
- FGF9 (fibroblast growth factor 9)
- FGFR3 (fibroblast growth factor receptor 3)
- GLI3 (GLI family zinc finger 3)
- ITGB1BP1 (integrin subunit beta 1 binding protein 1)
- LMNA (lamin A/C)
- LMNB1 (lamin B1)
- MMP2 (matrix metallopeptidase 2)
- PSEN1 (presenilin 1)
- SH3PXD2B (SH3 and PX domains 2B)
- SP3 (Sp3 transcription factor)
- WNT9A (Wnt family member 9A)
